GO term: acetyl-CoA carboxylase activity
Species: Macaca mulatta
Database: Gene Ontology annotations
Description: Catalysis of the reaction: ATP + acetyl-CoA + HCO3- = ADP + phosphate + malonyl-CoA.
Identifier: GO:0003989
Parent terms: is a CoA carboxylase activity
Aspect: molecular function
Evidence codes: IBA biological aspect of ancestor; IEA electronic annotation

Genes annotated directly (2):
- ACACB (acetyl-CoA carboxylase beta): enables, IEA; IBA
- ACACA (acetyl-CoA carboxylase alpha): enables, IEA; IBA
